# sporulation: abnormal

Organism: Saccharomyces cerevisiae S288C
Source: Saccharomyces Genome Database phenotype annotations

The formation of ascospores, which are the products of meiosis.

Genes whose perturbation gives this phenotype (237):
- ADE16: null, homozygous diploid, systematic mutation set, Spores appear mature by visual inspection with light microscopy; DL:LL dityrosine ratio was altered  PMID:11921089
- PEX22: null, homozygous diploid, systematic mutation set, Mutant forms two-spore asci PMID:14752166
- KEX2: null, homozygous diploid, Diploid kex2 null homozygotes arrest late in sporulation, after meiotic recombination and DNA synthe PMID:778853
- TRM12: null, homozygous diploid, systematic mutation set, Mutant forms two-spore asci PMID:14752166
- FET4: null, homozygous diploid, systematic mutation set, Mutant forms two-spore asci PMID:14752166
- SPO75 (Spo75p): null, homozygous diploid, systematic mutation set PMID:11470404
- ATP11: null, homozygous diploid, systematic mutation set, Mutant forms two-spore asci PMID:14752166
- RIM4: overexpression, homozygous diploid, rich, low level of sporulation in rich media, indicative of a meiotic activator PMID:11713679
- OPI11: null, homozygous diploid, systematic mutation set, Mutant forms two-spore asci PMID:14752166
- YSC84: null, homozygous diploid, systematic mutation set, Mutant forms two-spore asci PMID:14752166
- STR3: null, homozygous diploid, systematic mutation set, Spores appear mature by visual inspection with light microscopy; DL:LL dityrosine ratio was altered  PMID:11921089
- YDR042C: null, homozygous diploid, systematic mutation set, Mutant forms two-spore asci PMID:14752166
- YPK1 (serine/threonine protein kinase YPK1): null, homozygous diploid, systematic mutation set, Mutant forms two-spore asci PMID:14752166
- ADY4: null, homozygous diploid, systematic mutation set, Increased frequency of dyad formation PMID:11470404; null, homozygous diploid, accumulates random dyads; meiotic outer plaque assembly and prospore membrane formation are aberrant PMID:12796288; null, homozygous diploid, systematic mutation set, Mutant forms two-spore asci PMID:14752166
- PDX3: null, homozygous diploid, systematic mutation set, Mutant forms two-spore asci PMID:14752166
- RNH201: null, homozygous diploid, systematic mutation set, Mutant forms two-spore asci PMID:14752166
- YAF9: null, homozygous diploid, systematic mutation set, Mutant forms two-spore asci PMID:14752166
- YSW1: null, classical genetics, defective prospore membrane formation PMID:19465564
- DUF1: null, homozygous diploid, systematic mutation set, Mutant forms two-spore asci PMID:14752166
- YMR085W (uncharacterized protein): null, homozygous diploid, systematic mutation set, Mutant forms two-spore asci PMID:14752166
- GCV3: null, homozygous diploid, systematic mutation set, Mutant forms two-spore asci PMID:14752166
- KAR3: null, homozygous diploid, systematic mutation set, Mutant forms two-spore asci PMID:14752166
- SPO74: null, homozygous diploid, systematic mutation set PMID:11470404; null, heterozygous diploid, accumulates non-sister dyads PMID:12796288
- VPS63: null, homozygous diploid, systematic mutation set, Mutant forms two-spore asci PMID:14752166
- YOR082C: null, homozygous diploid, systematic mutation set, Mutant forms two-spore asci PMID:14752166
- SMA2: null, homozygous diploid, systematic mutation set PMID:11470404
- OCA2: null, homozygous diploid, systematic mutation set, Mutant forms two-spore asci PMID:14752166
- ISC10: null, homozygous diploid, abnormal spore differentiation; increased proportion of dyads and nonads (no spores) PMID:32423992
- MIC27: null, homozygous diploid, systematic mutation set, Spores appear mature by visual inspection with light microscopy; DL:LL dityrosine ratio was altered  PMID:11921089
- EUC1: null, homozygous diploid, systematic mutation set, Mutant forms two-spore asci PMID:14752166
- YAL004W: null, homozygous diploid, systematic mutation set, Mutant forms two-spore asci PMID:14752166
- YPL136W: null, homozygous diploid, systematic mutation set, Mutant forms two-spore asci PMID:14752166
- CSM2: null, homozygous diploid, systematic mutation set, Mutant forms two-spore asci PMID:14752166
- SNF5: null, homozygous diploid, systematic mutation set, Mutant forms two-spore asci PMID:14752166
- ECM8: null, homozygous diploid, systematic mutation set, Spores appear mature by visual inspection with light microscopy; DL:LL dityrosine ratio was altered  PMID:11921089
- SPO21: null, homozygous diploid, systematic mutation set PMID:11470404
- MOT3: null, homozygous diploid, systematic mutation set, Mutant forms two-spore asci PMID:14752166
- UBC7: null, homozygous diploid, systematic mutation set, Mutant forms two-spore asci PMID:14752166
- LAA2: null, homozygous diploid, systematic mutation set, Mutant forms two-spore asci PMID:14752166
- RPL17B: null, homozygous diploid, systematic mutation set, Mutant forms two-spore asci PMID:14752166
- IOC3: null, homozygous diploid, systematic mutation set, Mutant forms two-spore asci PMID:14752166
- PMS1 (ATP-binding mismatch repair protein): null, homozygous diploid, systematic mutation set, Mutant forms two-spore asci PMID:14752166
- HSM3: null, homozygous diploid, systematic mutation set, Mutant forms two-spore asci PMID:14752166
- YNL109W: null, homozygous diploid, systematic mutation set, Mutant forms two-spore asci PMID:14752166
- GRX8: null, homozygous diploid, systematic mutation set, Mutant forms two-spore asci PMID:14752166
- LCL3: null, homozygous diploid, systematic mutation set, Spores appear mature by visual inspection with light microscopy; DL:LL dityrosine ratio was altered  PMID:11921089
- RAD1: null, homozygous diploid, systematic mutation set, Mutant forms two-spore asci PMID:14752166
- FMP33: null, homozygous diploid, systematic mutation set, Mutant forms two-spore asci PMID:14752166
- CDC15: repressible, homozygous diploid, meiotic anaphase II, hyperelongated prospore membranes during late anaphase II; delayed appearance and accumulation of cl PMID:32788308
- SPE4: null, homozygous diploid, systematic mutation set, Mutant forms two-spore asci PMID:14752166
- ELA1: null, homozygous diploid, systematic mutation set, Spores appear mature by visual inspection with light microscopy; DL:LL dityrosine ratio was altered  PMID:11921089
- SPO14: null, homozygous diploid, systematic mutation set PMID:11470404; reduction of function, classical genetics, strong sporulation block, no asci produced; sporulation defect caused by failure to generate prospor PMID:27799408
- HSV2: null, homozygous diploid, systematic mutation set, Spores appear immature by visual inspection with light microscopy; DL:LL dityrosine ratio was altere PMID:11921089; null, homozygous diploid, systematic mutation set, Mutant forms two-spore asci PMID:14752166
- SFG1 (Sfg1p): null, homozygous diploid, systematic mutation set, Spores appear mature by visual inspection with light microscopy; DL:LL dityrosine ratio was altered  PMID:11921089
- YLR402W: null, homozygous diploid, systematic mutation set, Mutant forms two-spore asci PMID:14752166
- SHY1: null, homozygous diploid, systematic mutation set, Mutant forms two-spore asci PMID:14752166
- CHS5: null, homozygous diploid, systematic mutation set, Mutant forms two-spore asci PMID:14752166
- YDR455C: null, homozygous diploid, systematic mutation set, Mutant forms two-spore asci PMID:14752166
- KTD1 (DUP240 family protein): null, homozygous diploid, systematic mutation set, Mutant forms two-spore asci PMID:14752166
- CLD1 (carboxylic ester hydrolase): null, homozygous diploid, systematic mutation set, Mutant forms two-spore asci PMID:14752166
- TGL4: null, homozygous diploid, systematic mutation set, Mutant forms two-spore asci PMID:14752166
- ERV29: null, homozygous diploid, systematic mutation set, Spores appear mature by visual inspection with light microscopy; DL:LL dityrosine ratio was altered  PMID:11921089
- THP1: null, homozygous diploid, systematic mutation set, Spores appear mature by visual inspection with light microscopy; DL:LL dityrosine ratio was altered  PMID:11921089
- UBP14: null, homozygous diploid, systematic mutation set, Mutant forms two-spore asci PMID:14752166
- SDH8: null, homozygous diploid, systematic mutation set, Mutant forms two-spore asci PMID:14752166
- MAD2: null, homozygous diploid, increased frequency of dyad and triad formation (58% tetrads, 34% dyads, and 6% triads) PMID:21697504
- SPT14 (phosphatidylinositol N-acetylglucosaminyltransferase SPT14): conditional, homozygous diploid, permissive temperature (25°C), form very few asci containing any visible ascospores PMID:8910381
- SIR4 (chromatin-silencing protein SIR4): null, homozygous diploid, systematic mutation set, Mutant forms two-spore asci PMID:14752166
- ARC1: null, homozygous diploid, systematic mutation set, Mutant forms two-spore asci PMID:14752166
- PEX21: null, homozygous diploid, systematic mutation set, Mutant forms two-spore asci PMID:14752166
- LRO1: null, homozygous diploid, systematic mutation set, Spores appear mature by visual inspection with light microscopy; DL:LL dityrosine ratio was altered  PMID:11921089
- LPD1: null, homozygous diploid, systematic mutation set, Mutant forms two-spore asci PMID:14752166
- CSM1: null, homozygous diploid, systematic mutation set, Mutant forms two-spore asci PMID:14752166; unspecified, homozygous diploid PMID:15023545
- ATG9: null, homozygous diploid, systematic mutation set PMID:11470404
- GPI2: conditional, homozygous diploid, permissive temperature (25°C), form very few asci containing any visible ascospores PMID:8910381
- RPB4: null, homozygous diploid, systematic mutation set, Mutant forms two-spore asci PMID:14752166
- GIP1: null, homozygous diploid, systematic mutation set PMID:11470404
- MOG1: null, homozygous diploid, systematic mutation set, Spores appear mature by visual inspection with light microscopy; DL:LL dityrosine ratio was altered  PMID:11921089
- PRM9: null, homozygous diploid, systematic mutation set, Mutant forms two-spore asci PMID:14752166
- RNR3: null, homozygous diploid, systematic mutation set, Mutant forms two-spore asci PMID:14752166
- HDA1: null, homozygous diploid, systematic mutation set, Spores appear mature by visual inspection with light microscopy; DL:LL dityrosine ratio was altered  PMID:11921089
- HUA1: null, homozygous diploid, systematic mutation set, Spores appear mature by visual inspection with light microscopy; DL:LL dityrosine ratio was altered  PMID:11921089
- SNC1: null, homozygous diploid, systematic mutation set, Mutant forms two-spore asci PMID:14752166
- SSP1: null, homozygous diploid, systematic mutation set PMID:11470404
- AIM7: null, homozygous diploid, systematic mutation set, Spores appear mature by visual inspection with light microscopy; DL:LL dityrosine ratio was altered  PMID:11921089
- STE12: null, homozygous diploid, systematic mutation set, Mutant forms two-spore asci PMID:14752166
- RPA34: null, homozygous diploid, systematic mutation set, Spores appear immature by visual inspection with light microscopy; DL:LL dityrosine ratio was altere PMID:11921089
- YAP5: null, homozygous diploid, systematic mutation set, Mutant forms two-spore asci PMID:14752166
- SMK1: null, homozygous diploid, no normal mature asci produced compared to 25-30% in wt; some cells contain compartments that may be PMID:7958885; null, homozygous diploid, meiotic anaphase II, no defects in the early stages of prospore membrane development up until meiotic anaphase II, when t PMID:33466572
- PFK27: null, homozygous diploid, systematic mutation set, Mutant forms two-spore asci PMID:14752166
- YET3: null, homozygous diploid, systematic mutation set, Spores appear mature by visual inspection with light microscopy; DL:LL dityrosine ratio was altered  PMID:11921089
- SMT1: null, homozygous diploid, systematic mutation set, Spores appear mature by visual inspection with light microscopy; DL:LL dityrosine ratio was altered  PMID:11921089
- GEF1: null, homozygous diploid, systematic mutation set, Mutant forms two-spore asci PMID:14752166
- ISY1: null, homozygous diploid, systematic mutation set, Mutant forms two-spore asci PMID:14752166
- COX5A: null, homozygous diploid, systematic mutation set, Mutant forms two-spore asci PMID:14752166
- UBR1: null, homozygous diploid, increased percentage of asci with two spores PMID:2209542
- KSS1: null, homozygous diploid, systematic mutation set, Mutant forms two-spore asci PMID:14752166
- SFH5: null, homozygous diploid, systematic mutation set, Spores appear mature by visual inspection with light microscopy; DL:LL dityrosine ratio was altered  PMID:11921089
- IRC25: null, homozygous diploid, systematic mutation set, Spores appear mature by visual inspection with light microscopy; DL:LL dityrosine ratio was altered  PMID:11921089
- VAM10: null, homozygous diploid, systematic mutation set, Mutant forms two-spore asci PMID:14752166
- FIG4: null, homozygous diploid, systematic mutation set, Spores appear mature by visual inspection with light microscopy; DL:LL dityrosine ratio was altered  PMID:11921089
- FRM2: null, homozygous diploid, systematic mutation set, Mutant forms two-spore asci PMID:14752166
- AQY2: null, homozygous diploid, systematic mutation set, Spores appear mature by visual inspection with light microscopy; DL:LL dityrosine ratio was altered  PMID:11921089
- YCL074W: null, homozygous diploid, systematic mutation set, Mutant forms two-spore asci PMID:14752166
- YBR090C: null, homozygous diploid, systematic mutation set, Mutant forms two-spore asci PMID:14752166
- DAS1: null, homozygous diploid, systematic mutation set, Spores appear mature by visual inspection with light microscopy; DL:LL dityrosine ratio was altered  PMID:11921089
- JJJ1: null, homozygous diploid, systematic mutation set, Spores appear mature by visual inspection with light microscopy; DL:LL dityrosine ratio was altered  PMID:11921089
- MHO1: null, homozygous diploid, systematic mutation set, Spores appear mature by visual inspection with light microscopy; DL:LL dityrosine ratio was altered  PMID:11921089
- YUR1: null, homozygous diploid, systematic mutation set, Mutant forms two-spore asci PMID:14752166
- SPO73: null, homozygous diploid, systematic mutation set PMID:11470404
- AIM33: null, homozygous diploid, systematic mutation set, Mutant forms two-spore asci PMID:14752166
- YNL011C: null, homozygous diploid, systematic mutation set, Mutant forms two-spore asci PMID:14752166
- YNL120C: null, homozygous diploid, systematic mutation set, Mutant forms two-spore asci PMID:14752166
- ATP22: null, homozygous diploid, systematic mutation set, Mutant forms two-spore asci PMID:14752166
- ATR2: null, homozygous diploid, systematic mutation set, Mutant forms two-spore asci PMID:14752166
- YDR269C: null, homozygous diploid, systematic mutation set, Mutant forms two-spore asci PMID:14752166
- SWM1 (Swm1p): null, homozygous diploid, systematic mutation set, Mutant forms two-spore asci PMID:14752166
- MNN4 (Mnn4p): null, homozygous diploid, systematic mutation set, Mutant forms two-spore asci PMID:14752166
- FUN19: null, homozygous diploid, systematic mutation set, Mutant forms two-spore asci PMID:14752166
- OSW1: null, homozygous diploid, systematic mutation set, Mutant forms two-spore asci PMID:14752166
- LAT1: null, homozygous diploid, systematic mutation set, Mutant forms two-spore asci PMID:14752166
- PAU24 (seripauperin PAU24): null, homozygous diploid, systematic mutation set, Mutant forms two-spore asci PMID:14752166
- RPB5: null, homozygous diploid, systematic mutation set, Mutant forms two-spore asci PMID:14752166
- UME1: null, homozygous diploid, systematic mutation set, Mutant forms two-spore asci PMID:14752166
- YGR022C: null, homozygous diploid, systematic mutation set, Mutant forms two-spore asci PMID:14752166
- YDR048C: null, homozygous diploid, systematic mutation set, Mutant forms two-spore asci PMID:14752166
- YOR268C: null, homozygous diploid, systematic mutation set, Spores appear mature by visual inspection with light microscopy; DL:LL dityrosine ratio was altered  PMID:11921089
- SAW1: null, homozygous diploid, systematic mutation set, Mutant forms two-spore asci PMID:14752166
- GOR1: null, homozygous diploid, systematic mutation set, Mutant forms two-spore asci PMID:14752166
- PFS1: null, homozygous diploid, systematic mutation set, Increased frequency of dyad formation PMID:11470404
- VPS53: null, homozygous diploid, systematic mutation set, Spores appear mature by visual inspection with light microscopy; DL:LL dityrosine ratio was altered  PMID:11921089
- NST1: null, homozygous diploid, systematic mutation set, Mutant forms two-spore asci PMID:14752166
- ECM15: null, homozygous diploid, systematic mutation set, Mutant forms two-spore asci PMID:14752166
- SOA1: null, homozygous diploid, systematic mutation set, Mutant forms two-spore asci PMID:14752166
- NCS2: null, homozygous diploid, systematic mutation set, Spores appear very immature by visual inspection with light microscopy; Dityrosine found exclusively PMID:11921089
- HEM25: null, systematic mutation set PMID:12586695
- RDH54: null, homozygous diploid, systematic mutation set, Spores appear mature by visual inspection with light microscopy; DL:LL dityrosine ratio was altered  PMID:11921089
- DTR1: null, homozygous diploid, systematic mutation set, Spores appear mature by visual inspection with light microscopy; DL:LL dityrosine ratio was altered  PMID:11921089
- SPO19: null, homozygous diploid, systematic mutation set, Mutant forms two-spore asci PMID:14752166
- PEX31: null, homozygous diploid, systematic mutation set, Mutant forms two-spore asci PMID:14752166
- NTG1: null, homozygous diploid, systematic mutation set, Mutant forms two-spore asci PMID:14752166
- DOS2 (Dos2p): null, homozygous diploid, systematic mutation set, Mutant forms two-spore asci PMID:14752166
- RNQ1: null, classical genetics, forms asci with more than 4 spores PMID:16356475
- TCB2: null, homozygous diploid, systematic mutation set, Mutant forms two-spore asci PMID:14752166
- PPS1: null, homozygous diploid, systematic mutation set, Mutant forms two-spore asci PMID:14752166
- PAU8: null, homozygous diploid, systematic mutation set, Mutant forms two-spore asci PMID:14752166
- SPS1: null, homozygous diploid, aberrant prospore membrane formation, with hyperelongated, convoluted PSMs PMID:27182947; null, homozygous diploid, meiotic anaphase II, hyperelongated prospore membranes during late anaphase II; decreased accumulation of closed prospore PMID:32788308; null, homozygous diploid, meiotic anaphase II, hyperelongated prospore membranes during late anaphase II; delayed appearance and accumulation of cl PMID:32788308
- THO2: null, homozygous diploid, systematic mutation set, Mutant forms two-spore asci PMID:14752166
- APE3: null, homozygous diploid, systematic mutation set, Mutant forms two-spore asci PMID:14752166
- MAL32: null, homozygous diploid, systematic mutation set, Mutant forms two-spore asci PMID:14752166
- YNL095C: null, homozygous diploid, systematic mutation set, Mutant forms two-spore asci PMID:14752166
- ATG15: null, homozygous diploid, systematic mutation set, Mutant forms two-spore asci PMID:14752166
- TYW3: null, homozygous diploid, systematic mutation set, Mutant forms two-spore asci PMID:14752166
- CKA1: null, homozygous diploid, systematic mutation set, Mutant forms two-spore asci PMID:14752166
- RTC1: null, homozygous diploid, systematic mutation set, Spores appear mature by visual inspection with light microscopy; DL:LL dityrosine ratio was altered  PMID:11921089; null, homozygous diploid, systematic mutation set, Mutant forms two-spore asci PMID:14752166
- SPT15: null, homozygous diploid, systematic mutation set, Mutant forms two-spore asci PMID:14752166
- YKL091C: null, homozygous diploid, systematic mutation set, Mutant forms two-spore asci PMID:14752166
- MET13: null, homozygous diploid, systematic mutation set, Spores appear mature by visual inspection with light microscopy; DL:LL dityrosine ratio was altered  PMID:11921089
- MIC19: null, homozygous diploid, systematic mutation set, Mutant forms two-spore asci PMID:14752166
- ATS1: null, homozygous diploid, systematic mutation set, Mutant forms two-spore asci PMID:14752166
- HSP30: null, homozygous diploid, systematic mutation set, Mutant forms two-spore asci PMID:14752166
- MRX6: null, homozygous diploid, systematic mutation set, Spores appear mature by visual inspection with light microscopy; DL:LL dityrosine ratio was altered  PMID:11921089
- MON2: null, homozygous diploid, systematic mutation set, Spores appear mature by visual inspection with light microscopy; DL:LL dityrosine ratio was altered  PMID:11921089
- GID12: null, homozygous diploid, systematic mutation set, Spores appear mature by visual inspection with light microscopy; DL:LL dityrosine ratio was altered  PMID:11921089
- CRH1: null, homozygous diploid, systematic mutation set, Mutant forms two-spore asci PMID:14752166
- LYS20: null, homozygous diploid, systematic mutation set, Spores appear mature by visual inspection with light microscopy; DL:LL dityrosine ratio was altered  PMID:11921089
- SKP2: null, homozygous diploid, systematic mutation set, Spores appear mature by visual inspection with light microscopy; DL:LL dityrosine ratio was altered  PMID:11921089
- SED4: null, homozygous diploid, systematic mutation set, Mutant forms two-spore asci PMID:14752166
- BRE4: null, homozygous diploid, systematic mutation set, Spores appear mature by visual inspection with light microscopy; DL:LL dityrosine ratio was altered  PMID:11921089
- GSC2: null, homozygous diploid, systematic mutation set, Mutant forms two-spore asci PMID:14752166
- HOS2: null, homozygous diploid, systematic mutation set, Spores appear mature by visual inspection with light microscopy; DL:LL dityrosine ratio was altered  PMID:11921089
- YNL108C: null, homozygous diploid, systematic mutation set, Spores appear mature by visual inspection with light microscopy; DL:LL dityrosine ratio was altered  PMID:11921089
- ADY2: null, homozygous diploid, systematic mutation set, Increased frequency of dyad formation PMID:11470404
- MPC54: null, homozygous diploid, systematic mutation set PMID:11470404
- HCH1: null, homozygous diploid, systematic mutation set, Mutant forms two-spore asci PMID:14752166
- SWD3: null, homozygous diploid, systematic mutation set, Spores appear immature by visual inspection with light microscopy; DL:LL dityrosine ratio was altere PMID:11921089
- RGT1: null, classical genetics, larger cells sporulate better PMID:18616605
- DIE2: null, homozygous diploid, systematic mutation set, Mutant forms two-spore asci PMID:14752166
- HAP5: null, homozygous diploid, systematic mutation set, Mutant forms two-spore asci PMID:14752166
- NIS1: null, homozygous diploid, systematic mutation set, Mutant forms two-spore asci PMID:14752166
- WHI4: null, homozygous diploid, systematic mutation set, Spores appear mature by visual inspection with light microscopy; DL:LL dityrosine ratio was altered  PMID:11921089
- VRP1: null, homozygous diploid, systematic mutation set, Mutant forms two-spore asci PMID:14752166
- SPO13: reduction of function, classical genetics, forms dyads (two-spored asci) PMID:7021312; null, homozygous diploid, systematic mutation set, Mutant forms two-spore asci PMID:14752166
- SPO77: null, homozygous diploid, systematic mutation set PMID:11470404; null, homozygous diploid, reduced quantity of refractile spores; aberrant prospore membrane formation, with hyperelongated, co PMID:27182947
- SLK19: null, homozygous diploid, slk19∆ strain produced only dyads PMID:15970684; null, homozygous diploid, spores are of unequal size and contain a high proportion of dyads and triads resulting from defects  PMID:37530060
- HNT3: null, homozygous diploid, systematic mutation set, Mutant forms two-spore asci PMID:14752166
- TDA9 (Tda9p): null, homozygous diploid, systematic mutation set, Mutant forms two-spore asci PMID:14752166
- BPH1: null, homozygous diploid, systematic mutation set, Mutant forms two-spore asci PMID:14752166
- GIP4: null, homozygous diploid, systematic mutation set, Mutant forms two-spore asci PMID:14752166
- MSK1: null, homozygous diploid, systematic mutation set, Mutant forms two-spore asci PMID:14752166
- YOL036W: null, homozygous diploid, systematic mutation set, Spores appear mature by visual inspection with light microscopy; DL:LL dityrosine ratio was altered  PMID:11921089
- YNR021W: null, homozygous diploid, systematic mutation set, Mutant forms two-spore asci PMID:14752166
- CYS3: null, homozygous diploid, systematic mutation set, Mutant forms two-spore asci PMID:14752166
- CBP3: null, homozygous diploid, systematic mutation set, Mutant forms two-spore asci PMID:14752166
- SSP2 (Ssp2p): null, homozygous diploid, systematic mutation set PMID:11470404; null, homozygous diploid, meiotic anaphase II, no defects in the early stages of prospore membrane development up until meiotic anaphase II, when t PMID:33466572
- PMT2: null, homozygous diploid, systematic mutation set, Mutant forms two-spore asci PMID:14752166
- ZIP2: null, homozygous diploid, systematic mutation set, Spores appear mature by visual inspection with light microscopy; DL:LL dityrosine ratio was altered  PMID:11921089
- ADY3: null, homozygous diploid, systematic mutation set, Increased frequency of dyad formation PMID:11470404; null, homozygous diploid, random instead of non-sister dyad formation PMID:11742972
- OSH2: null, homozygous diploid, systematic mutation set, Mutant forms two-spore asci PMID:14752166
- PMP1: null, homozygous diploid, systematic mutation set, Mutant forms two-spore asci PMID:14752166
- RPS30B: null, homozygous diploid, systematic mutation set, Mutant forms two-spore asci PMID:14752166
- SMA1: null, homozygous diploid, systematic mutation set PMID:11470404
- AMA1: null, homozygous diploid, systematic mutation set PMID:11470404
- PFY1: null, homozygous diploid, systematic mutation set, Mutant forms two-spore asci PMID:14752166
- CWC23: null, homozygous diploid, systematic mutation set, Spores appear mature by visual inspection with light microscopy; DL:LL dityrosine ratio was altered  PMID:11921089
- YAL066W: null, homozygous diploid, systematic mutation set, Mutant forms two-spore asci PMID:14752166
- PIF1: null, homozygous diploid, systematic mutation set, Mutant forms two-spore asci PMID:14752166
- BBP1: overexpression, homozygous diploid, overexpression at lower levels (ADHp) increases the percentage of tetraploid cells, and results in t PMID:8913743
- SPO71: null, homozygous diploid, systematic mutation set PMID:11470404
- YNG1: null, homozygous diploid, systematic mutation set, Mutant forms two-spore asci PMID:14752166
- POM34: null, homozygous diploid, systematic mutation set, Spores appear mature by visual inspection with light microscopy; DL:LL dityrosine ratio was altered  PMID:11921089
- FOX2: null, homozygous diploid, systematic mutation set, Mutant forms two-spore asci PMID:14752166
- EOS1: null, homozygous diploid, systematic mutation set, Mutant forms two-spore asci PMID:14752166
- FRA1: null, homozygous diploid, systematic mutation set, Spores appear mature by visual inspection with light microscopy; DL:LL dityrosine ratio was altered  PMID:11921089
- AQR1: null, homozygous diploid, systematic mutation set, Mutant forms two-spore asci PMID:14752166
- TCM62: null, homozygous diploid, systematic mutation set, Spores appear mature by visual inspection with light microscopy; DL:LL dityrosine ratio was altered  PMID:11921089
- YGL138C: null, homozygous diploid, systematic mutation set, Spores appear mature by visual inspection with light microscopy; DL:LL dityrosine ratio was altered  PMID:11921089
- BRE5: null, homozygous diploid, systematic mutation set, Spores appear mature by visual inspection with light microscopy; DL:LL dityrosine ratio was altered  PMID:11921089
- SPO12: reduction of function, classical genetics, forms dyads (two-spored asci) PMID:7021312; null, homozygous diploid, systematic mutation set, Mutant forms two-spore asci PMID:14752166; null, homozygous diploid, almost exclusively form dyads resulting from defects in meiosis II PMID:37530060
- PEX19: null, homozygous diploid, systematic mutation set, Spores appear mature by visual inspection with light microscopy; DL:LL dityrosine ratio was altered  PMID:11921089
- RIM1: null, homozygous diploid, systematic mutation set, Mutant forms two-spore asci PMID:14752166
- PFF1: null, homozygous diploid, systematic mutation set, Spores appear mature by visual inspection with light microscopy; DL:LL dityrosine ratio was altered  PMID:11921089
- ERP2: null, homozygous diploid, systematic mutation set, Mutant forms two-spore asci PMID:14752166
- YEH2: null, homozygous diploid, systematic mutation set, Spores appear mature by visual inspection with light microscopy; DL:LL dityrosine ratio was altered  PMID:11921089
- YGR067C: null, homozygous diploid, systematic mutation set, Mutant forms two-spore asci PMID:14752166
- MAM1: null, homozygous diploid, systematic mutation set, Mutant forms two-spore asci PMID:14752166
- HAP3: null, homozygous diploid, systematic mutation set, Mutant forms two-spore asci PMID:14752166
- PBP4: null, homozygous diploid, systematic mutation set, Spores appear mature by visual inspection with light microscopy; DL:LL dityrosine ratio was altered  PMID:11921089
- ARG7: null, homozygous diploid, systematic mutation set, Mutant forms two-spore asci PMID:14752166
- YNL234W: null, homozygous diploid, systematic mutation set, Spores appear mature by visual inspection with light microscopy; DL:LL dityrosine ratio was altered  PMID:11921089
- TRM13 (tRNA:m4X modification enzyme): null, homozygous diploid, systematic mutation set, Mutant forms two-spore asci PMID:14752166
- YML084W: null, homozygous diploid, systematic mutation set, Mutant forms two-spore asci PMID:14752166
- ALG9: null, homozygous diploid, systematic mutation set, Spores appear mature by visual inspection with light microscopy; DL:LL dityrosine ratio was altered  PMID:11921089
- RAS2: null, homozygous diploid, YPA media, null mutant sporulates efficiently in rich media PMID:2981630; null, homozygous diploid, rich media (YEPD), sporulates efficiently in rich media (5-25%); similar results in YEPE PMID:3889915
- YAL045C: null, homozygous diploid, systematic mutation set, Mutant forms two-spore asci PMID:14752166
- YJR096W: null, homozygous diploid, systematic mutation set, Mutant forms two-spore asci PMID:14752166
- DIT1: null, homozygous diploid, systematic mutation set, Mutant forms two-spore asci PMID:14752166

Further genes annotated to more specific terms (2):
VRG4 VAN1

Child terms with annotated genes: sporulation: abnormal (glucose) (2)
